Organism: Homo sapiens
Source: ChEA3 tissue library, endocrine glands
Content: genes co-expressed with the factor in samples of this tissue

Co-expressed genes (300):
ZNF394, CIPC, FBXO33, GNRH1, PAGE5, ZNF441, MTND1P32, VCPKMT, ZNF625-ZNF20, HNRNPCP7, ARHGAP5, BARD1, PALS1, RRAGD, SYNJ1, LIN54, HBP1, CTD-2561J22.2, BRAF, MKLN1, DDX18P1, SAR1A, RP11-20L24.1, BAZ1B, FANCB,
ZNF844, ZNF44, PSEN1, RP11-1070B7.2, ZNF138, ZBTB11, AKAP9, MAGEA10, ZNF627, ZNF433, TMEM39A, SLK, GAPVD1, MCM7, ZNF680P1, ZNF887P, CENPQ, CHD8, VCX3A, TET1P1, SOCS4, LAMP2, PPM1AP1, ZNF484, THAP12P3,
MTND4P32, ZNF654, KLHDC10, KIF24, KMT5A, ZNF14, RRN3, ZFYVE1, AC004980.10, FERMT2, TPST1, ZNF782, WDR49, RP11-1070B7.3, MAGEA12, ZNF317, AC004980.7, GPBP1L1, RBM24, SEPTIN7P6, ODC1, CSAG1, SEC61A2, RP11-753G20.2, GPNMB,
USP37, INSYN2A, WNT16, PEX13, NCR3LG1, ZNF292, RAB8B, NUP58, CXADR, AC073091.2, MTPN, RP11-959I15.1, ILRUN, SPAG9, SLC39A14, ARRDC3, IFRD1, RBL1, KCNG2, HMGB1P14, RASAL2, YES1, ZSCAN22, GARRE1, HDGFL1,
ALKBH1, VN1R82P, ZNF398, HASPIN, MAGEC2, RP13-228J13.6, TOX4, BAG4, CTB-16J4.1, AC006539.3, RP3-406C18.2, AC002429.5, DNAJC3, ZNF136, CFHR3, ARL13B, MAGEA1, TYW1B, KLHL11, ADAM20, RALGAPA1P1, RLF, ZNF473, ELL, MTND5P26,
RP11-30H9.1, HACD2, CNTRL, ARL5B, DDX6, XRCC3, RP4-814D15.1, PAGE2, FRYL, NUFIP2, USPL1, MIA, ZNF644, MARK2P17, DZIP1L, DHX8, RP11-272L13.4, ZNF146, ASH1L, SUCLA2P2, RNGTT, SHOX2, AMD1, NBPF26, YWHAG,
NEU1, FMR1, POLR2J2, SOS2, C2orf66, ZSCAN25, PPP1R12A, HRK, NUP153, KRT18P54, RPL21P121, RP11-173A8.2, CSAG4, RCOR1, SMG1, ZNF367, MEX3D, DMRTA1, SCAF8, ARIH1, RP11-14I17.1, TMEM38B, ZNF324, PPP1R15A, ZBTB34,
REV3L, BP-21201H5.1, RP11-225N10.3, GUCY2F, ZNF649, ARRDC4, PPM1D, MAGEA2, CTDSPL2, ZNF35, TMPRSS9, OTUD6B, CCDC17, ZKSCAN8, CNOT4, RBBP4, VCX3B, LINGO3, OR2W6P, MKRN2, RP11-330M2.4, PHF8, POU2F1, ARL8B, RP11-1012A1.7,
GCNT1P2, TPM3P9, PAXBP1, FBXW7, SGPP1, CTD-2540L5.9, RAD17P2, MAP7D2, SRPK2, RPS6KA3, RSBN1L, FRAT2, CHD1, MAGEA5P, GPR3, RP11-173G21.1, ZIK1, ZNF350, GNG12, NUP62CL, BDP1, RP11-631M21.7, ZNF776, RP11-393I2.2, GREB1L,
PWWP2A, LMTK2, TAF9, FHIP1A, CDK14, PCDHB18P, CTC-429C10.7, HECTD2, XKR6, ZNF799, CFAP210, ZNF300, OR2L1P, E2F1, LTN1, ZNF442, TRABD2A, NPAT, MTCYBP32, CLIC2, ZBTB21, SLC19A2, ZNF700, RP11-39C10.1, GS1-124K5.12,
ATAD2, MTATP6P19, EEF2, ARFGEF1, KDM6A, ZNF878, TRPM7, M6PR, SPATA31F1, DNTTIP2, GINM1, CEND1, RINT1, MEX3C, TET2, SBNO1, PTGS2, KRASP1, CTB-152G17.5, LSMEM1, AC009541.1, ZNF77, KCTD7, NFYA, KLHL26,
ZNF20, IQUB, H2AZ2, RPL7L1P3, KANSL1, ZNF184, CELF1, CTBP2P8, CENPC, ADAM17, XRCC2, RBM15, KPNA4, RC3H1, OTOGL, DTL, RHEB, RBFOX2, ZNF787, CTD-2114J12.1, LHX4, KHDRBS3, SUMO2P8, MAGEA2B, MEF2A

Transcription factor: ZNF709 (zinc finger protein 709)
